# Staring gaze

Organism: Homo sapiens
Source: Human Phenotype Ontology gene annotations

An abnormality in which the eyes are held permanently wide open.

Genes with this phenotype in their diseases (12):
- AARS2 (alanyl-tRNA synthetase 2, mitochondrial): combined oxidative phosphorylation defect type 8 (OMIM:614096, 1/2)
- ATXN1 (ataxin 1): Spinocerebellar ataxia type 1 (ORPHA:98755, frequent)
- HTT (huntingtin): Huntington disease (ORPHA:399, frequent)
- KCNQ2 (potassium voltage-gated channel subfamily Q member 2): Self-limited neonatal/infantile epilepsy (ORPHA:140927, occasional)
- KCNT2 (potassium sodium-activated channel subfamily T member 2): developmental and epileptic encephalopathy, 57 (OMIM:617771, 1/1)
- NEXMIF (neurite extension and migration factor): X-linked intellectual disability, Cantagrel type (OMIM:300912, 1/7)
- NGLY1 (N-glycanase 1): Alacrimia-choreoathetosis-liver dysfunction syndrome (ORPHA:404454, occasional)
- PNKD (PNKD metallo-beta-lactamase domain containing): Paroxysmal non-kinesigenic dyskinesia (ORPHA:98810, occasional)
- PRRT2 (proline rich transmembrane protein 2): Paroxysmal non-kinesigenic dyskinesia (ORPHA:98810, occasional)
- SCN2A (sodium voltage-gated channel alpha subunit 2): Self-limited neonatal/infantile epilepsy (ORPHA:140927, occasional)
- SLC2A3 (solute carrier family 2 member 3): Huntington disease (ORPHA:399, frequent)
- SYNJ1 (synaptojanin 1): early-onset Parkinson disease 20 (OMIM:615530, 2/2)

Identifier: HP:0025401
Synonyms: Episodes of staring; Staring episodes; Staring eyes
Parent terms: is a Abnormal eye physiology
